Organism: Homo sapiens
Source: GeneSigDB
Tissue: Prostate
Study organism: Human
Platform: Codelink_Human_Whole_Genome
Source paper: PMID 19139136, TableS21

Genes (351):
ABCC3, ABHD2, ABHD3, ACKR3, ACOX2, ADAMTS6, ADAMTS9, ADGRF1, ADGRG3, ADM2, AGPS, AKR1C1, AKR1C3, ALG10, ALG6, ALOX5AP, AMIGO2, AMOTL2, ANKRD22, ANKRD29, ANLN, APBA1, APLN, APOA1, APOL6,
ARHGAP26, ARHGEF26, ARID5B, ASB9, ASF1B, ASIC4, ASRGL1, ATAD2, ATAD5, ATF7IP2, ATP8B4, AURKB, BARD1, BCAS3, BEST3, BEX2, BRI3BP, BRIP1, C19orf18, C1QTNF2, C21orf58, C3AR1, CABCOCO1, CALML6, CARD16,
CBS, CCDC110, CCNA1, CCNA2, CD83, CDC45, CDK2, CDKN2C, CEACAM6, CENPI, CENPM, CFAP68, CH25H, CHAC2, CHAF1A, CHMP6, CHRNA10, CHST4, CLDN11, CLEC2B, CLGN, CLIP3, CMTM5, CNIH3, COL22A1,
COMMD4, COX8C, COXFA4L2, CPA4, CPEB2, CRABP2, CRCT1, CREBRF, CSRNP1, CST7, CTSC, DHCR7, DHFR, DKK1, DMRT3, DNAH17, DNAI4, DNASE1L3, DNMT1, DPY19L1, DSEL, DSN1, DTL, DUT, E2F1,
E2F2, E2F7, E2F8, ECM2, EFCAB13, EIF1AX, EIF3C, ELAVL2, ELOVL2, ENOSF1, ERC2, ERCC6L, ERO1B, ESPL1, ESRRB, EXO1, FANCA, FANCB, FEN1, FGF5, FGFBP1, FIRRM, FKBP5, FOXA3, FRMD6,
FRY, FTH1, FTMT, GALNT2, GDF15, GINS2, GJC1, GLIPR1L1, GLIPR1L2, GLT8D2, GMNN, GPR84, GPR87, GPRC5A, GSAP, GTF2IRD2B, H2AZ2, H3C1, HAS3, HFE, HMGB1, HP, HRK, HSD17B2, HSP90AA1,
ICA1, IDUA, IFIT3, IFNB1, IGDCC4, IL13RA2, IL24, IL33R, IL6, IL6R, IL7R, INSL3, INSYN2B, IRAK2, IRF1, JKAMP, KCNJ15, KIF11, KIF24, KLF13, KLF4, KLHL10, KLHL24, KLK5, KNL1,
KRTAP2-4, KYNU, LAMA1, LDLR, LMNB1, LRR1, LRRC45, LRRC49, LRRC8C, LSM10, MAP2, MARCHF1, MASTL, MCF2L, MCM10, MCM3, MCM4, MCM5, MCM6, MCM7, MEFV, MEGF9, MERTK, MICAL3, MKX,
MMP24, MMP3, MTFR2, MUC5B, MYOM1, NASP, NCAPD3, NCEH1, NDRG1, NEBL, NECAB2, NF2, NIBAN1, NLRP12, NOD2, NPTN, NR2F1, NRGN, NRM, NSFL1C, NTN4, NTNG1, NUP85, NXF3, OGDH,
OPN1SW, ORC6, OSR2, OTULINL, PABPC1, PCSK1, PCSK4, PDE2A, PGPEP1, PHF21A, PILRA, PKMYT1, PLA2G4A, PLIN2, PLK2, POLA2, POLD1, POLE2, POP1, PPFIBP2, PPP1R15A, PRADC1, PROM2, PRSS23, PSMB10,
PSMC3IP, PTGS2, PTPRB, PXMP2, RAD51, RAD51AP1, RAD54L, RBL1, RELT, REPS2, RFC2, RFC5, RFWD3, RGS2, RMI1, RMI2, RRM2, S100P, S1PR3, S1PR5, SCARA3, SDC1, SEMA5A, SEMA6D, SERPINB7,
SFXN5, SGO1, SH3GL2, SHMT1, SIPA1L2, SKAP1, SKP1, SLC16A10, SLC22A15, SLC28A1, SLC35G1, SLC36A4, SLC7A6, SLC7A8, SLC8A3, SLN, SNRNP25, SNTB1, SPAG1, SPC24, SPC25, SPTAN1, SRSF2, STMN1, SYTL3,
TAFA2, TANC2, TAS2R31, TCIM, TEDC2, TENT5B, TGFB3, THBD, THBS1, THEMIS2, TIPIN, TK1, TK2, TLR2, TMC4, TMEM109, TMEM178A, TMEM45B, TNFAIP6, TNFSF18, TNK2, TOMM40L, TOX2, TPCN2, TRGC1,
TRIB1, TSC22D1, TSPAN9, TTLL1, TUBB4B, TUBB6, UBE2G2, UBE2T, UCN, UHRF1, UNC5CL, UNG, VEGFA, VOPP1, WDFY4, WDHD1, WDR76, WIPI1, WSB2, XRCC2, ZMPSTE24, ZMYND12, ZMYND15, ZNF461, ZNF581,
ZWINT

Signature: Prostate_John-Aryankalayil09_450genes
Table S2 Differentially expressed genes showing > 2 fold changes and p<0.01 for 0.1 mM NS-398.
